Set: PMC9788990-mmc5.xlsx-Data-SD Down Li Et Al Down
Species: Homo sapiens
Database: Enrichr library Rummagene signatures
Study: PMC9788990
Set type: gene sets mined from supplementary tables of open-access papers
Resource: https://rummagene.com/

Labelled down (22):
AACS, ACAP1, BHLHA15, CASKIN1, CCR3, COLQ, CTTNBP2, CYP51A1, DHCR7, DNM3, GFRA2, HSD17B7, IZUMO4, JMJD7, LDLR, NOP58, QPRT, SCN3A, SCN7A, SLC25A35, TNC, UNC5CL
